# Chronic Pain

Organism: Homo sapiens
Source: Harmonizome dataset DisGeNET Gene-Phenotype Associations
Set type: phenotype
Association: gene-phenotype associations curated from genetic association studies
Measurement: genetic association by data aggregation from genome-wide association and other genetic association studies

Persistent pain, usually defined as pain that has laster longer than 3 to 6 months. (Human Phenotype Ontology, HP_0012532)

Genes (198):
EBPL, NTF3, TRPC6, GH1, P2RX4, TRPM8, GRM4, CTNNB1, GRAP2, NPY, PTPN11, IL6, HFE, PSMG1, DPYSL2, MKNK1, MAPK14, CPT2, MT-CO2, PIP5K1C, IL10, PIK3CB, STAT3, GJA1, OPRK1,
PTGS2, NTRK2, SOX2, CACNA1H, FFAR1, SCN9A, TERF2IP, SLC16A7, CCL2, PIK3CA, ATPSCKMT, MPO, THBS4, PELI1, PGPEP1, POLDIP2, KNG1, P4HB, IL27, USE1, CALCA, ELANE, MRGPRX3, GFRA3, LPAR3,
FKBP5, GSK3B, SLC12A5, CXCL10, KCNS1, ATP7A, FZD4, IL33, MRAS, MYDGF, CLEC4E, VIP, BDNF, CXCR3, RAP1A, POMC, HTR1A, PDYN, IL27RA, GPR151, GPRC6A, P2RX1, UBE2Z, SERPINA6, SLC6A9,
CAV3, POTEM, P2RX2, IL17D, ACP3, CXCL8, SLC22A2, P2RX6, SERPINA1, SCN3A, TRAP1, NLRP3, COMMD3, KCNK10, NGF, ARRB2, RGS4, GRK2, ADRA1A, AHSA1, CNR1, KCNA2, P2RY2, LEP, AIMP2,
FLVCR1, BGN, PCSK6, WNT5A, P2RX3, MTOR, CXCL12, SERPINA3, CRHBP, PDIA2, FKBP4, KDR, PICK1, ACHE, OPN1SW, SLC4A1, C1QL1, MRGPRX4, BMS1, CSF1, MMP9, TNKS, SIGMAR1, TRPV1, P2RX7,
CX3CL1, PRKCE, CXCR5, ADM, CACNG2, MAPK1, ADCY10, OXER1, CXCR2, FHL5, IL17A, GRM5, AMELX, PRDM6, USH2A, EREG, PIK3CG, OPRM1, IL1B, MTHFR, PIK3CD, TRPA1, ACOT7, ADCYAP1, CXCL1,
ACTBL2, PADI1, COMT, TGFB2, ELK3, MRGPRX1, CRK, RNF19A, OXTR, CASP6, POU2F2, MPRIP, DUSP2, CDK5, P2RY1, LGR6, RIPK3, ATXN3, ACTG2, TBX1, CRH, ADCYAP1R1, ACTG1, ACACA, CYP2D6,
PRKCA, EEF1A2, GAD2, EIF4E, LVRN, CNR2, EGFR, TTN, RABGEF1, KLF6, CD274, P2RY12, CCR2, PTGES, P2RX5, ASIC3, CXCL13, DNMT3A, APLN, GPI, MGAT1, PENK, SLC6A4

Link: https://www.disgenet.org/browser/0/1/0/C0150055
